Organism: Homo sapiens
Source: GenCC gene-disease validity submissions

Genes (1):
- SPTAN1 (spectrin alpha, non-erythrocytic 1): strong (autosomal dominant, PanelApp Australia) PMID:20493457 PMID:22258530

Disease: neuronopathy, distal hereditary motor, autosomal dominant 11
Identifier: MONDO:0957875
